Synthesis of pyrophosphates in the cytosol
Homo sapiens, Harmonizome dataset Reactome Pathways 2014

Link: http://www.reactome.org/PathwayBrowser/#/R-HSA-1855167
Set type: pathway

Genes (10):
- NUDT4 (nudix hydrolase 4)
- NUDT3 (nudix hydrolase 3)
- PPIP5K1 (diphosphoinositol pentakisphosphate kinase 1)
- PPIP5K2 (diphosphoinositol pentakisphosphate kinase 2)
- IP6K1 (inositol hexakisphosphate kinase 1)
- NUDT10 (nudix hydrolase 10)
- IP6K3 (inositol hexakisphosphate kinase 3)
- NUDT11 (nudix hydrolase 11)
- IPPK (inositol-pentakisphosphate 2-kinase)
- ITPK1 (inositol-tetrakisphosphate 1-kinase)
